DNA Cytosine Deamination (GO:0070383)
Homo sapiens, Enrichr library GO Biological Process 2026

Set type: genes annotated to a Gene Ontology biological process
Resource: http://www.geneontology.org/

Genes (9):
APOBEC3F APOBEC3G CDADC1 APOBEC3A APOBEC3C APOBEC3H APOBEC3D APOBEC3B AICDA
